# Mef2a (myocyte enhancer factor 2A) (part 1 of 2)

Organism: Mus musculus
Source: UniBind robust binding sites
Method: ChIP-seq peaks with a well-placed motif match, within 1000 bases of a transcription start site; from most of the collection's experiments

Genes with a site, most supported first (5325):
Klf7, Cyb5r1, Akt3, Sde2, D730003I15Rik, Adat2, Pex3, Ccar1, Nfic, Mirlet7i, ENSMUSG00000112237, Rapgef6, Per1, Mir212, 1700016P03Rik, Ankrd40, Dusp3, Cfap97d1, Hdac5, Mir8101, Arf2, Rhob, Klf11, Atxn7l1, Klhdc1,
Klf6, Prxl2c, Zfp708, Homer1, Mast4, Zswim6, ENSMUSG00000102151, St3gal1, Slc45a4, Ptp4a3, Cdpf1, Gm16537, Nr4a1, Pacsin1, Mapk14, Egr1, Sil1, Gm50149, Gm54420, Tle4, Mxi1, Paxx, Cstad, Nr4a2, ENSMUSG00000075020,
Chchd5, Slc20a1, Gm56350, Gnas, Trim33, Eeig2, Dbt, Hsdl2, Gm12951, Actr3b, Ywhah, Lrrc8c, Pop5, Akr1b1, Ubn2, Osbpl3, Mad2l1, Dusp16, Dact3, 9330104G04Rik, Fosb, Gm44698, Mef2a, Gm45222, Sox6,
Mcoln1, Gm47175, Alas1, Gm33564, Tcta, Rhoa, Slco5a1, Cox5b, Lipt1, Wdr75, Osgepl1, Stradb, Trak2, Kansl1l, Arl4c, Rnu4atac, ENSMUSG00000107722, ENSMUSG00000101224, Yod1, Gm37954, Gm38140, Ppfia4, Pea15a, Chml, Cox20,
ENSMUSG00000086350, Gm38155, Atf3, ENSMUSG00000019865, Vta1, Gm48483, Map3k5, ENSMUSG00000110967, Psap, Egr2, Rhobtb1, A930033H14Rik, Smarcb1, ENSMUSG00000095615, Abtb3, Metap2, Sros1, Inhbe, Naca, Rpl41, Plek, Lgalsl, Gm12094, Or2v1, Nhp2,
Specc1, Atp1b2, Myo1c, C030013C21Rik, Dusp14, ENSMUSG00000099291, ENSMUSG00000104856, Gm22534, Zfp652, Zfp652os, B230217C12Rik, Mpp2, Tmub2, Galk1, Ubald2, Birc5, ENSMUSG00000043993, Myadml2, Myadml2os, Pik3cg, ENSMUSG00000092931, Hdac9, ENSMUSG00000113792, Gm17056, Lsmem1,
Pnpla8, Akap6, Sptb, Acot2, Kcnk10, Psmc1, Wdr37, Inhba, Cdk13, Elmo1, H2bc8, H2ac8, ENSMUSG00000104771, H4c3, Ly86, Tmem170b, 5033430I15Rik, Atxn1, Gm48812, Ptch1, ENSMUSG00000114372, Cdk7, Gm48876, Gm47827, Gm48300,
Synpo2l, Arhgap22, Txndc16, Gpr137c, ENSMUSG00000114985, 4931414P19Rik, Phf11d, Rb1, Gm49165, Gm49200, Tsc22d1, 4930431P22Rik, Dgkh, Rimoc1, Gm2093, Gm49282, Gm19510, Tmem71, ENSMUSG00000099034, Tmem184b, Grap2, Prickle1, ENSMUSG00000116058, 4930578M01Rik, 1700120C14Rik,
Mcrs1, Pde1b, Mzt2, A230028O05Rik, Trp63, Gm32312, Gm26569, Ccdc80, Dzip3, Zfp654, Gm6599, 1600002D24Rik, Hmgn1, Gm49681, Tiam2, Mpc1, Gm20161, ENSMUSG00000089222, Brd2, Mad2l1bp, Gtpbp2, Abcc10, Srf, Sema6b, Atl2,
Crem, Bambi, Pkd2l2, Slc35a4, Apbb3, 9330117O12Rik, Ctxn3, Nedd4l, Prelid3a, Smad7, Gm20544, ENSMUSG00000087838, Rbfa, 4930445N18Rik, Pold4, Cfl1, Malat1, Gm37376, Slc25a45, Bscl2, Gng3, Zfand5, Smarca2, ENSMUSG00000087579, Nt5c2,
Add3, ENSMUSG00000097636, ENSMUSG00000087485, Gm37766, Dnajc1, Abi1, Ptpa, Plpp7, Mir5129, Tnfaip6, Csrnp3, Gm14463, Gm22606, Fnbp4, A930018P22Rik, Ryr3, D330050G23Rik, Pak6, Zfp106, Trim69, Bloc1s6, Bloc1s6os, Ckap2l, Gm14023, Tmx4,
Dlgap4, Ctsa, Neurl2, Zfp335, Cse1l, Zfand1, Snx16, Lrrcc1, Gm37123, Pgrmc2, Elf2, Gm37170, Etv3, ENSMUSG00000097280, Lmna, Arhgef2, Pmvk, Atp8b2, Pogz, Sema6c, Ankrd34a, Dram2, Cept1, ENSMUSG00000106426, Mybphl,
Wdr47, Gm43097, Gm43354, Gbp7, Clca3a1, Prkacb, Fbxl4, Dnajb5, ENSMUSG00000098518, Abca1, Rgs3, Jun, Itgb3bp, Nrdc, Ppt1, Gja4, ENSMUSG00000077323, Gm28872, Sesn2, Srm, Camta1, Klhl21, Gm9768, Lrrc47, Perm1,
Rheb, Gm43184, Yipf7, Gm24524, ENSMUSG00000096726, Gm43147, Gm38102, Denr, Sbno1, ENSMUSG00000099144, Gtf2i, ENSMUSG00000106691, Gm15411, N4bp2l2, Akr1b10, Creb5, Ggct, Gm44186, Dguok, Dysf, Gm44187, Gm43903, Gm44123, Kbtbd8, ENSMUSG00000085413,
ENSMUSG00000088699, Creld1, Tatdn2, Ing4, Gm44597, Emp1, Arhgdib, Ptpro, Gm17216, Hspbp1, Dhx34, ENSMUSG00000108854, Tomm40, Megf8, Egln2, Rhpn2, AI987944, Gm17102, Ap2a1, Idh2, Ctsc, Gm44704, Picalm, 2310010J17Rik, Gm45220,
Nars2, C230038L03Rik, Polr3e, Coro1a, Mylpf, Tbc1d10b, Sephs2, Gm44729, Fbxl19, Cox6a2, Fam53b, Mgmt, ENSMUSG00000101360, Gm44784, Acsl1, Sap30, Kcnn1, ENSMUSG00000020887, Klf2, Inpp4b, Scoc, Tecr, Gm45778, Cnep1r1, ENSMUSG00000110656,
Gm45746, Dcun1d5, Dync2h1, Cep57, Fam76b, Slc37a2, Gm48081, Robo3, Siae, Gm48127, Mir100hg, Bcl9l, Usp28, Arid3b, Cd276, Fam81a, Mlip, ENSMUSG00000093211, Slc17a5, Filip1, Phip, Plscr1, Zbtb38, Ppp2r3a, Xirp1,
Hdac6, Srpk3, Dkc1, ENSMUSG00000085314, Gm14902, Dnaaf6, Nup62cl, Mrpl15, Gm17100, Gm16041, Gm19214, St18, Gm37275, ENSMUSG00000079671, Gm37702, Ly96, Jph1, Paqr8, Gm26866, Smap1, Gm28624, Gm33533, ENSMUSG00000102650, Mir6349, ENSMUSG00000091937,
Mettl21e, Gm28906, Gm37196, ENSMUSG00000101721, Gm28320, Nabp1, Nab1, Rps27a-ps1, Mstn, Satb2, ENSMUSG00000087022, Aox4, Mpp4, Gm37977, ENSMUSG00000103822, Abi2, ENSMUSG00000089546, Cmklr2, Adam23, ENSMUSG00000044689, Gm37957, ENSMUSG00000094655, ENSMUSG00000093956, ENSMUSG00000093843, Marchf4,
ENSMUSG00000100444, Tmbim1, Pnkd, Gm16582, Tuba4a, Dnajb2, Des, Obsl1, Inha, Gm29069, Mir6343, Gm816, Gm28387, Scg2, ENSMUSG00000104497, Gm37210, ENSMUSG00000113925, Krtap28-13, Gm29518, Gm37517, 4933407L21Rik, Gm28100, Gm45908, Gm26187, Neu2,
Gm38130, Agap1, Gm36970, Gm28199, Hes6, Or6b3, Ankmy1, Gm28086, Mir6345, Gm28536, Ing5, 4930440C22Rik, Pam, Gm29461, Gm15699, ENSMUSG00000089206, ENSMUSG00000100247, Kdsr, Serpinb8, Gm38212, Gm3332, Gm36944, Gm37934, Clasp1, Gm28882,
Cfap221, ENSMUSG00000101386, Pfkfb2, Gm37163, Lemd1, Gm38308, Zbed6, Zc3h11a, Gm28277, Gm37333, Nav1, ENSMUSG00000097113, Gm4258, Dennd1b, Gm37045, 4930596I21Rik, Gm18553, Cdc73, Rgs13, Gm37630, ENSMUSG00000101011, ENSMUSG00000102095, Ivns1abp, ENSMUSG00000100954, Apobec4,
ENSMUSG00000079138, Rgs8, C230024C17Rik, 4930452N14Rik, 4930532M18Rik, Gm9530, Gm5532, Acbd6, Sec16b, ENSMUSG00000073528, Tnn, Gm37212, 2810442N19Rik, ENSMUSG00000092188, Gm32391, 4930568G15Rik, Gpr161, Mpzl1, Rcsd1, Gm36972, ENSMUSG00000088246, Gm38381, Ddr2, Atf6, Mpz,
Sdhc, Usp21, Alyref2, ENSMUSG00000094668, Kcnj9, Or10j27, Gm15423, Gm38146, Gm26801, Spmip3, Gm38300, Gm24919, Drc8, Parp1, Gm37664, Gm37986, Gm37223, Gm37800, Gm38358, Gm37178, ENSMUSG00000104464, ENSMUSG00000094131, ENSMUSG00000100872, Cr2, Rmnd1,
Dcph1, Syne1, ENSMUSG00000101621, Gm25682, Gm48697, Hivep2, Gm37299, Txlnb, ENSMUSG00000091367, ENSMUSG00000111447, Gm33728, Hbs1l, Slc2a12, Tbpl1, LOC139637970, Gm47787, Gm15271, ENSMUSG00000087400, Enpp1, Arg1, Gm47930, ENSMUSG00000088978, Gm30228, Ptprk, Gm47483,
Gm47823, Clvs2, Gm15939, Zup1, Calhm5, Tspyl1, Gm18729, Lama4, ENSMUSG00000065870, Snord3a, Mettl24, ENSMUSG00000094663, Gm47433, Gprc6a, Cep85l, Gm25602, Fabp7, Ranbp2, Gm18042, Chst3, ENSMUSG00000077090, Gm47594, Col13a1, Hnrnph3, Pbld2,
Ctnna3, 1110002J07Rik, Gm26576, Gm31763, Jmjd1c, ENSMUSG00000112619, Cabcoco1, Gm33130, Gm33979, 1700049L16Rik, Rab36, Gm48276, Tspear, Agpat3, Gm47992, ENSMUSG00000112623, Rnf126, Med16, ENSMUSG00000095023, Csnk1g2, Gng7, ENSMUSG00000085779, Atcay, ENSMUSG00000090230, Celf5,
Aldh1l2, Gm37908, 1700113H08Rik, Igf1, Slc17a8, Anks1b, Gm47590, Gm25390, Gm31592, Gm32468, Mir7688, Socs2, 5730420D15Rik, Gm25658, Gm34574, Ppfia2, ENSMUSG00000088554, Nav3, ENSMUSG00000088553, Osbpl8, Nap1l1, ENSMUSG00000112706, Gm40810, Tbc1d15, Cct2,
Mdm2, Gm47480, Gm19090, Gm38141, Wif1, Gm4478, Gm48878, Ppm1h, Mon2, Gm47839, Atp23, Gm30539, Gm47972, Ctdsp2, R3hdm2, Rdh19, Bloc1s1, Or6c3b, Or6c216, Gm31793, Eif4enif1, Ascc2, Ap1b1, ENSMUSG00000118486, Xbp1,
Gck, Gm11967, Nudcd3, A730071L15Rik, Gm11987, Gm11998, Spred2, Xpo1, Bcl11a, Vrk2, Rtn4, Gm12108, ENSMUSG00000077836, Fgf18, Pank3, Gm12131, Mat2b, Ccng1, A230004M16Rik, Gabrg2, Gabra1, Gabrb2, Mir146, Fndc9, Gm16170,
Zfp62, Hnrnph1, ENSMUSG00000080918, LOC118567943, Cdc42se2, H2bc27, Med9, Med9os, Pemt, Rai1, Rps13-ps5, Mir744, ENSMUSG00000085348, Myh4, Myh8, Myh10, Shbg, Dlg4, Spag7, ENSMUSG00000085230, 9230020A06Rik, Wscd1, Gm28180, Mir22hg, Gm16075,
Liat1, Nxn, Abr, Cpd, Pipox, Nek8, Tlcd1, ENSMUSG00000064540, Snord4a, Nlk, Omg, Gm11417, ENSMUSG00000064856, Mir5110, Gm26439, Rnft1, Gm22883, ENSMUSG00000095969, ENSMUSG00000096205, ENSMUSG00000098943, ENSMUSG00000105025, Dynll2, Gm15893, ENSMUSG00000083268, Mrpl45,
Srcin1, Tcap, Casc3, Krt222, Krt10, A830036E02Rik, Gm11939, Krtap1-5, Krtap2-21, Krtap2-4, Krtap4-2, Krt13, Rdm1, ENSMUSG00000065767, ENSMUSG00000065251, ENSMUSG00000065944, Arl4d, 4930417O22Rik, Gosr2, C130046K22Rik, Gm11642, ENSMUSG00000086222, ENSMUSG00000080681, Dcaf7, 1810010H24Rik,
ENSMUSG00000084978, Gm15642, Abca8b, Abca8a, Kcnj2, ENSMUSG00000085324, Sox9, 1700092K14Rik, 4932435O22Rik, Btbd17, Cd300lb, Fdxr, Gm23699, Acox1, Ten1, Sec14l1, Gm34418, ENSMUSG00000088119, ENSMUSG00000085059, Rbfox3, Dus1l, Fn3k, Asxl2, 1110002L01Rik, Gm48774,
Nt5c1b, Rad51ap2, Gm40271, Mycn, Gm48311, Trib2, ENSMUSG00000097580, Gm36372, Pdia6, Cys1, Id2, Gm47705, 4930480M12Rik, Sox11, Gm31333, Myt1l, Gm16267, ENSMUSG00000052376, Gm48264, ENSMUSG00000105215, Gm4263, Gm18939, Gm47954, Gm47096, Gm48182,
ENSMUSG00000112651, Foxg1, 1810007C17Rik, Gm40418, ENSMUSG00000064489, ENSMUSG00000064663, ENSMUSG00000096349, Psma6, Gm18339, Gm47645, Mia2, ENSMUSG00000113456, ENSMUSG00000114005, Actr10, Ppm1a, Syt16, Sertad4b-ps, Rab15, Vti1b, ENSMUSG00000112545, Gm3693, Slc8a3, Sipa1l1, Aldh6a1, Lin52,
Nek9, ENSMUSG00000113940, Fos, Esrrb, Nrxn3, Gm37980, Gtf2a1, 1700064M15Rik, Gm47207, ENSMUSG00000098628, Asb2, Gm2721, ENSMUSG00000114181, Gm48807, Vrk1, ENSMUSG00000091762, Cyp46a1, Evl, Mir3071, Mir136, Hsp90aa1, Ckb, Jag2, ENSMUSG00000113091, ENSMUSG00000053499,
Gm46401, Gm48887, Gm48889, ENSMUSG00000097009, Gm30239, ENSMUSG00000113313, C230035I16Rik, H4c6, H3c6, H4c2, ENSMUSG00000075029, H3c1, H1f1, ENSMUSG00000086698, ENSMUSG00000113216, Gm11364, ENSMUSG00000085620, ENSMUSG00000086144, Tubb2a, Slc22a23, Gm48703, Gm48708, ENSMUSG00000114746, Nrn1, Gm47991,
Bloc1s5, Gm47400, ENSMUSG00000114300, Gcnt2, Smim13, ENSMUSG00000085759, Phactr1, Gm2233, Gm47781, A330076C08Rik, Gm34276, Gm58342, Gm34466, Gm34991, Gm22960, A930002C04Rik, Id4, Fgd3, Gadd45g, Gm48550, ENSMUSG00000089341, Pfn3, Kif27, Ntrk2, ENSMUSG00000114208,
Gm34354, ENSMUSG00000114200, Spata31d1e, Gm46419, ENSMUSG00000114460, ENSMUSG00000114452, ENSMUSG00000113257, Gm47603, Gm47602, Zfp455, Zfp493, Gm48593, ENSMUSG00000113299, Gm48819, Lrrc14b, Pcsk1, Nr2f1os, ENSMUSG00000114639, Cetn3, ENSMUSG00000097793, Mef2c, ENSMUSG00000050334, ENSMUSG00000114379, Tmem167, Xrcc4,
Rps23, A830009L08Rik, Msh3, Dhfr, Gm4814, A630019I02Rik, Gm16243, Pde8b, Zbed3, Gm5086, 5330416C01Rik, Gm35215, Gm807, Naip1, Slc30a5, Pik3r1, Cd180, Gm47851, Rgs7bp, Gm24527, Depdc1b, ENSMUSG00000090358, Pde4d, Plk2, ENSMUSG00000109853,
Gm15324, Gpx8, Hspb3, Hmgcs1, Gm48600, ENSMUSG00000084541, Gm31517, Top2b, Thrb, Gm48339, Sec24c, Samd8, Gm37590, Gm49098, Gm32224, Gm26660, Zmiz1, Gm47920, Slmap, Gm48003, Gm18072, Sfmbt1, Mustn1, Ankrd28, A930038B10Rik,
Ccser2, ENSMUSG00000115275, Gm49124, 4933425B07Rik, Gm49319, Samd4, ENSMUSG00000115100, Gm18811, Fbxo34, Gm37194, Ttc5, Rnase10, Rem2, Slc7a8, Bcl2l2, Gm20521, Gm49021, Cpne6, Gm49117, Rnf31, Psme2, Lats2, Gm49361, Gm19716, ENSMUSG00000021983,
ENSMUSG00000101797, Spata13, Tnfrsf19, Gm4131, Msra, Gm47202, Fbxo16, Pnoc, Clu, Ptk2b, ENSMUSG00000114618, Gm38409, Nefl, Stc1, ENSMUSG00000114833, Sorbs3, Gm49131, Gm49164, ENSMUSG00000097927, Diaph3, Gm9275, Pcdh9, Gm48989, Gm25133, Gm41230,
Klf12, ENSMUSG00000115821, Lmo7, Gm34643, Fbxl3, 4930432J09Rik, 4930449E01Rik, 9330188P03Rik, Slitrk5, Cldn10, ENSMUSG00000077661, ENSMUSG00000115639, ENSMUSG00000115146, 4930424E08Rik, Gm18076, Gm49031, Tmtc4, Itgbl1, Oxct1, ENSMUSG00000087221, Gm37310, Rai14, ENSMUSG00000115441, Cdh10, ENSMUSG00000084873,
Acot10, Gm38234, Gm5468, Retreg1, ENSMUSG00000115543, Ctnnd2, ENSMUSG00000087836, Rnf19a, Gm34150, Gm15941, Ncald, Gm49397, 2310043O21Rik, Baalc, Gm24789, Gm49786, ENSMUSG00000115230, Gm33251, Oxr1, Gm49198, ENSMUSG00000115137, Gm18152, Ccn3, Gm22299, Klhl38,
Trib1, Gm2682, Adcy8, Sla, ENSMUSG00000091412, ENSMUSG00000116294, Gm16308, Gm6569, ENSMUSG00000100880, Gm49540, Apol7a, Gm6506, Micall1, ENSMUSG00000106626, Gm49552, Mrtfa, Tef, Gm17597, Polr3h, Gm49488, Gm49489, Poldip3, Rnu12, Upk3a, Gm49523,
Siral2, Gm18476, Abcd2, ENSMUSG00000109770, Gm49445, Tmem117, Gm49173, ENSMUSG00000093529, Pfkm, Ccdc184, Ddn, Kcnh3, ENSMUSG00000037438, Tmt1a, Csrnp2, Pou6f1, Gm49492, Slc4a8, Tamalin, A330009N23Rik, Krt77, Map3k12, ENSMUSG00000036305, Cmarr, Gm49482,
Ppp1r1a, ENSMUSG00000008658, ENSMUSG00000093897, Gm6305, ENSMUSG00000115936, 1700003L19Rik, Mrtfb, Parn, Marf1, Mir484, Rimbp3, Smpd4, Dgcr6, Klhl24, Gm20615, Ece2, Fam131a, Gm16863, Etv5, Eif4a2, Masp1, Rtp4, Gm45338, Gm49516, Mir28a,
Ccdc50, Fgf12, ENSMUSG00000116946, Gm536, Pigz, Gm49731, Nrros, Muc20, Slc12a8, Kalrn, E130310I04Rik, ENSMUSG00000116840, Kpna1, ENSMUSG00000086324, Gm25140, Gm15712, Sidt1, Gm17928, Gm15638, Nectin3, ENSMUSG00000116706, Gm15840, Lnp1, Col8a1, Gm15555,
Gm22268, ENSMUSG00000102344, Mir99ahg, Gm11146, E330011O21Rik, Gm49590, Gm37709, ENSMUSG00000116923, Mir155hg, ENSMUSG00000098604, Adamts1, Gm38477, Gm32865, Map3k7cl, Krtap14, ENSMUSG00000087354, Smim11, Rcan1, 1700029J03Rik, Setd4, Hlcs, Dyrk1a, Gm41505, Gm37259, Mx2,
Gm49797, Gm49221, Cldn20, Nox3, Tulp4, Fndc1, T2, Pde10a, 6530411M01Rik, Agpat4, Gm16574, Mas1, ENSMUSG00000116851, Tbp, Psmb1, ENSMUSG00000097379, Gm5232, Zfp677, Zfp52, 9330136K24Rik, Zfp947, Thoc6, Elob, Gm50070, Rab11fip3,
Mir3083, Hmga1, Gm49774, ENSMUSG00000117050, ENSMUSG00000117575, Pim1, Gm50016, ENSMUSG00000086534, Btbd9, Gm50248, ENSMUSG00000089622, Pram1, Gm50336, Nrm, 2310061I04Rik, Gm16279, Or2y3, Ptchd4, Rcan2, Clic5, ENSMUSG00000089849, Slc29a1, Trem1, Gm45330, Daam2,
Gm49906, Plcl2, Mpnd, Fem1a, Vmn2r120, ENSMUSG00000087829, Tmem200c, Gm38593, ENSMUSG00000117323, Dlgap1, Myl12b, Lpin2, Pcare, Gm49923, Lbh, Gm50020, Rasgrp3, Gm17315, Slc8a1, Cox7a2l, C430042M11Rik, Ppm1b, 1110020A21Rik, Rhoq, Gm15978,
ENSMUSG00000117414, Gm49997, ENSMUSG00000088591, Gm50024, Gm34804, ENSMUSG00000092097, Ccny, Esco1, Gprasp3, Rmc1, Cabyr, Osbpl1a, Gm15485, Gm15328, Gm7720, Klhl14, Nol4, ENSMUSG00000117504, Zfp397, Zfp24, Celf4, Gm50304, Syt4, Gm25396, Gypc,
Reep5, Gm41693, ENSMUSG00000118358, C330008A17Rik, Gm38097, Gm15336, ENSMUSG00000118117, Gm50403, ENSMUSG00000117926, ENSMUSG00000117919, Gm43425, Gm50263, Kcnn2, 9130209A04Rik, Tnfaip8, 1700034E13Rik, Gm33732, Gm50366, Zfp608, Gm4221, ENSMUSG00000080671, Prrc1, Ccdc192, 1700066O22Rik, ENSMUSG00000086607,
Gm50354, Gm50353, ENSMUSG00000118017, Zfp532, Grp, Chmp1b, Spire1, ENSMUSG00000117891, Gm30641, Tcf4, ENSMUSG00000076229, ENSMUSG00000117754, Gm10532, ENSMUSG00000090451, Setbp1, Gm25824, Gm50176, Gm50347, ENSMUSG00000117888, Zfp516, Gm50413, Gm50370, Gm6173, Gm48683, Ppp6r3,
Npas4, ENSMUSG00000051133, Mus81, ENSMUSG00000117966, Rasgrp2, Slc3a2, Gm25855, Gm25894, ENSMUSG00000108414, Gm50343, Vps37c, A430093F15Rik, Gm50276, Rorb, C730002L08Rik, Gm3443, 2410080I02Rik, Dock8, Gm50376, Gm50377, Gm50378, Vldlr, Plpp6, Spata6l, Il33,
Gm26046, Stambpl1, Ifit2, A830019P07Rik, Cpeb3, Fra10ac1, Lgi1, Got1, Gm50194, Mir5114, Sfxn3, ENSMUSG00000100417, Gsto1, ENSMUSG00000092966, Itprip, Gm50302, Xpnpep1, ENSMUSG00000118369, 4930449E18Rik, Ablim1, Fhip2a, B230217O12Rik, ENSMUSG00000118178, Gm50285, ENSMUSG00000087002,
2700089I24Rik, ENSMUSG00000081278, Gm13189, Frmd4a, Camk1d, Celf2, ENSMUSG00000075538, Gm28641, Gm13254, Gm37343, C1ql3, Gm37356, Gm37160, Bmi1, 4930447M23Rik, Otud1, Enkur, Thnsl1, Gpr158, Hnmt, Gm53031, Tprn, Dbhos, Dbh, Brd3,
Mir133c, ENSMUSG00000075416, Ak1, Fpgs, C230014O12Rik, Dab2ip, Gm13446, ENSMUSG00000108210, Psmb7, Arpc5l, Gm13481, Orc4, Mbd5, Lypd6, Cacnb4, Gm13546, ENSMUSG00000086129, Gm13571, Itgb6, Rbms1, Fap, Scn2a, Gm13617, Scn1a, ENSMUSG00000085386,
Rpl35-ps1, Gm13627, Gm26743, ENSMUSG00000081257, ENSMUSG00000088365, Gm37651, Gm37747, Nostrin, Erich2, Erich2os, Tlk1, Mettl8, ENSMUSG00000088066, Dlx1as, Gm13666, ENSMUSG00000084791, ENSMUSG00000086044, ENSMUSG00000100303, Gm18494, Ttn, Zfp385b, ENSMUSG00000054510, Neurod1, ENSMUSG00000083284, Ctnnd1,
Med19, Tmx2, Gm28635, Ube2l6, Smtnl1, Or5m13b, Or4c35, Or4x13, Pacsin3, Gm13771, ENSMUSG00000087018, Gm13889, Alkbh3os1, Lrrc4c, Iftap, Slc1a2, Hipk3, Mpped2, Gm13912, Bdnf, Muc15, Ano3, ENSMUSG00000077705, Arhgap11a, Gjd2,
Gjd2os, Gm29234, Gm36979, Ccdc9b, Oip5os1, Pla2g4e, ENSMUSG00000087555, Trp53bp1, Shc4, Stard7, Zc3h6, A730036I17Rik, Prnp, Prn, Plcb4, Snap25, ENSMUSG00000082849, Mkks, Slx4ip, Gm56450, Tasp1, Dtd1, Gm14092, Ralgapa2, Napb,
Apmap, Gm14141, Sox12, 1700030C14Rik, Bcl2l1, Pdrg1, Tm9sf4, Bpifa2, Rab5if, 5430405H02Rik, Bpi, Tox2, Slc12a5, Gm25569, Elmo2, Gm14267, Ddx27, Kcnb1, 1110018N20Rik, Gm14291, A530013C23Rik, Gm14321, Nfatc2, ENSMUSG00000080415, AY702102,
Phactr3, Lsm14b, Cables2, ENSMUSG00000074507, Gm17308, Pkia, Zbtb10, Mir124-2hg, ENSMUSG00000096391, Dnajc5b, Cpb1, Tnik, Zmat3, Usp13, ENSMUSG00000102498, Pex5l, Gm42695, ENSMUSG00000064834, Gm43255, Anxa5, 1810062G17Rik, Mir7009, Gm42753, ENSMUSG00000105516, ENSMUSG00000105258,
Gm30074, Gm30292, ENSMUSG00000106270, Gm43376, Gm42842, Gm2622, Mbnl1, Gm34240, Gm17952, Gm10292, Rapgef2, Rxfp1, Gask1b, ENSMUSG00000102191, ENSMUSG00000056023, Fbxw7, Gm45790, Sh3d19, 1700113A16Rik, Rab13, Rps27, Riiad1, Celf3, Sf3b4, ENSMUSG00000097204,
H4c14, Gm38227, Txnip, ENSMUSG00000087610, Gm17651, Gm43024, Spag17, ENSMUSG00000106227, Gm42941, Atp1a1, Sike1, ENSMUSG00000089075, Dennd2c, Bcas2, Gm25199, Gm42696, ENSMUSG00000088016, Lrig2, ENSMUSG00000105659, Ppm1j, Gm43328, Rap1a, ENSMUSG00000105277, Lrif1, AI504432,
Strip1, ENSMUSG00000078604, ENSMUSG00000105944, Elapor1, Lrrc39, Gm42891, ENSMUSG00000104703, ENSMUSG00000097311, Abca4, Gm42836, ENSMUSG00000106376, Gm22713, Ndst4, Gm42515, Ank2, Gm43652, 9830132P13Rik, Gm42449, Gm22322, Gm43429, Ppp3ca, ENSMUSG00000105545, ENSMUSG00000080330, H2az1, ENSMUSG00000105676,
Gm5105, Gtf2b, Gm43447, Gm22078, Gm31739, Nexn, Asb17os, Erich3, Lrrc7, Gm11782, Fam110b, Asph, Virma, Gem, Slc26a7, Gm11844, Rmdn1, 1700025O08Rik, ENSMUSG00000089323, Gm11915, ENSMUSG00000087049, Gabrr2, Rngtt, Akirin2, Rars2,
Orc3, Gm12379, Gm12405, Unc13b, Clta, Tmod1, Hemgn, Gm12434, Toporsl, Gm12478, Gm29067, ENSMUSG00000081504, ENSMUSG00000084404, Klf4, Pakap, ENSMUSG00000073846, Txn1, Ugcg, Mup5, ENSMUSG00000081053, Gm12910, ENSMUSG00000085223, Tnc, Gm11228, Ptprd,
Gm11242, ENSMUSG00000086413, Mllt3, Elavl2, ENSMUSG00000081987, Gm12655, 0610025J13Rik, Dock7, Pgm1, Dnajc6, Txndc12, Btf3l4, Mir761, Elavl4, Cmpk1, Gm24045, Cyp4x1, Cyp4x1os, Nsun4, ENSMUSG00000095676, Tmem125, Gm12890, Macf1, ENSMUSG00000087307, Gm37667,
ENSMUSG00000082062, ENSMUSG00000094403, Oscp1, CK137956, Hmgb4, Hmgb4os, Sync, Kpna6, Fabp3, ENSMUSG00000073752, Wasf2, ENSMUSG00000083241, Maco1, Srsf10, ENSMUSG00000083326, Gm13016, Rcc2, Crocc, Hspb7, Gm13039, Dhrs3, Mthfr, Cort, Kif1b, Pik3cd,
Rere, Rps15a-ps3, Park7, Gm13096, ENSMUSG00000090057, Mir429, Gm43623, Cdk14, Cldn12, Grm3, Gm26954, Cd36, Magi2, ENSMUSG00000106294, ENSMUSG00000105766, Gm16113, A930003O13Rik, ENSMUSG00000106269, Srpk2, Smarcd3, Nub1, 1500035N22Rik, Prkag2, Dpp6, Selenoi,
AI839979, Babam2, Pisd, Spon2, Nat8l, Htt, Rgs12, Mir3097, Gm15650, H2af-ps1, Gm42507, Gm42551, Gm43020, ENSMUSG00000087290, Gm7882, Gm43183, Gm36017, Slit2, Gm43426, ENSMUSG00000029089, C130083M11Rik, Gm3519, 8030423F21Rik, ENSMUSG00000106808, ENSMUSG00000088646,
Gm10441, 5830416I19Rik, Tbc1d1, ENSMUSG00000118495, ENSMUSG00000106768, Gm43772, Gm43790, Gm43794, Limch1, Gabrg1, Lnx1, ENSMUSG00000107061, Gm28865, ENSMUSG00000072852, Tecrl, ENSMUSG00000106282, Ythdc1, Npffr2, Albfm1, Pf4, ENSMUSG00000106263, Gm2861, Antxr2, Gm42759, Prdm8,
Fgf5, ENSMUSG00000067101, Gm38413, Hnrnpdl, Enoph1, Mapk10, Hsd17b11, ENSMUSG00000097877, Sparcl1, Gbp11, Gm26519, Lrrc8b, Rps15a-ps5, Btbd8, Idua, Crlf2, A630023P12Rik, Gm42780, Gm16019, E130006D01Rik, ENSMUSG00000105376, Gm26953, ENSMUSG00000098395, ENSMUSG00000099235, Sez6l,
Gm42864, ENSMUSG00000106191, Gm42161, Myo1h, Cabp1, Rnf10, ENSMUSG00000094377, ENSMUSG00000096243, Bicdl1, ENSMUSG00000090728, Gm14507, 4933424N20Rik, ENSMUSG00000098072, Rbm19, Lhx5, Lhx5as1, Rph3a, Cux2, Gm42829, Gm15846, Atp2a2, Ift81, P2rx4, Mlxip, Cdk2ap1,
Tmed2, Aacs, Gm42980, ENSMUSG00000105271, Vkorc1l1, Tmem248, Gm43166, Gm43483, Gm42442, Gm42995, ENSMUSG00000085026, Prkrip1, Vgf, Serpine1, Ache, Gm42456, Zfp68, Gm42815, Gm38232, Fam20c, Pdgfa, Mafk, Gm42423, ENSMUSG00000093344, Tnrc18,
Rbakdn, Wasf3, Mtus2, Gm15721, Uspl1, Mm2pr, Alox5ap, Medag, Gm43150, ENSMUSG00000106879, Gm15997, LOC118567432, Gm26696, Dync1i1, Gm43961, Glcci1, Gpr85, D830026I12Rik, Met, ENSMUSG00000098525, ENSMUSG00000099244, Gm15594, LOC118567373, Impdh1, Nrf1,
Mir29a, Lncpint, Gm13848, Gm43154, 1700012A03Rik, ENSMUSG00000029837, Dgki, Fmc1, Tmem178b, Gm26833, Gm37878, Gm38294, 5830405F06Rik, ENSMUSG00000104326, Or2f1b, Or2a20, Rny3, Zfp775, Gimap6, C530044C16Rik, Cpvl, ENSMUSG00000108060, Chn2, Scrn1, Mturn,
Nap1l5, Gm43867, ENSMUSG00000106403, Igkv5-48, Sh2d6, Lrrtm1, Gm44234, Gm29005, 1700009C05Rik, Nagk, Gm44127, ENSMUSG00000107926, Sfxn5, Cct7, Pradc1, Egr4, Gm44090, Gm44418, Vmn1r44, Iqsec1, Grip2, Mrps25, Prickle2, Gm15737, ENSMUSG00000045095,
Lmod3, Gm23703, ENSMUSG00000108074, ENSMUSG00000097834, Gm43947, Gm43946, Itpr1, ENSMUSG00000098674, Gm44199, Gm26982, Mir7660, H1f8, ENSMUSG00000071237, ENSMUSG00000089115, Lrtm2, Erc1, ENSMUSG00000078042, Gm5112, 1700027F06Rik, Pex5, Phb2, Emg1, Cops7a, Gapdh, ENSMUSG00000107368,
Gm42738, Gm16186, Clec12a, Olr1, Gm17088, Mansc1, Cdkn1b, Apold1, Atf7ip, Gm44140, ENSMUSG00000107734, Pyroxd1, Sox5os2, Sox5os3, ENSMUSG00000087204, ENSMUSG00000085658, Gm22578, Gm15780, Dennd5b, Myadm, Cacng6, 3300002P13Rik, ENSMUSG00000107985, Zfp524, Fiz1,
Gm44973, Zfp667, Ube2m, Slc8a2, Strn4, Calm3, Mypop, Rtn2, ENSMUSG00000097266, Zfp108, Zfp428, Irgq, Gm53033, Plekhg2, Hnrnpl, Gm44699, Gm26604, Psmd8, Gm44954, Zfp382, ENSMUSG00000109467, Hspb6, Proser3, Mir9769, Chst8,
Gm35611, ENSMUSG00000108334, 1600014C10Rik, ENSMUSG00000108332, Shank1, ENSMUSG00000074141, Slc6a21, Ppfia3, Mtag2, Gys1, Ruvbl2, ENSMUSG00000003271, ENSMUSG00000109602, Gm14377, Gm37613, Nell1os, Rps12l1, Gm44936, ENSMUSG00000109222, ENSMUSG00000096893, ENSMUSG00000093019, Mir344g, A330076H08Rik, Klf13, ENSMUSG00000109039,
Lrrc28, Ttc23, Pgpep1l, Gm44888, ENSMUSG00000109532, ENSMUSG00000108778, Rgma, 0610006L08Rik, Sv2b, Gm45211, Gm23239, Gm45168, Gm45169, Gm45203, Gm37829, Gm45698, Homer2, Gm44723, Arnt2, Vmn2r78, Gm44847, Dlg2, ENSMUSG00000098805, Gm23928, ENSMUSG00000109037,
Gm15412, Ndufc2, Thrsp, Gm45188, Gm45185, Pgm2l1, Gm34821, ENSMUSG00000110301, Pgap2, Or51r1, Or51f23, Apbb1, Trim66, Zfp143, ENSMUSG00000073867, Mical2, Btbd10, Spon1, Rras2, Gm32676, Syt17, Gde1, Dnah3, Pdzd9, ENSMUSG00000108935,
Mosmo, ENSMUSG00000097343, Hs3st2, ENSMUSG00000108351, Gm45191, Cacng3, Gm44749, Gm45092, 1700123J17Rik, Gm21984, Maz, Gm44850, ENSMUSG00000108614, Gm45121, Plekha1, ENSMUSG00000086108, Gm44625, Cpxm2, Gm15677, Zranb1, Gm45671, D7Ertd443e, Nps, ENSMUSG00000109598, Rpl21-ps13,
Rnh1, Nap1l4, Shank2, Stxbp2, Gm6410, Gm44909, Gm45160, Gm31463, 4933430N04Rik, Gm44761, Gm45042, ENSMUSG00000085573, ENSMUSG00000084783, Gm45592, Gm6524, A230072I06Rik, F10, Gm35392, ENSMUSG00000109625, Plat, Gm45555, ENSMUSG00000106605, Mir486, Mir3107, Gm45163,
Kcnu1, Erlin2, Eif4ebp1, Dusp26, ENSMUSG00000109869, ENSMUSG00000110178, Gm45349, ENSMUSG00000110015, Gm38414, Tusc3, Fat1, ENSMUSG00000110409, ENSMUSG00000097491, Fam149a, Sorbs2, Lrp2bp, Cenpu, Gm45696, Spcs3, Asb5, Galntl6, Clcn3, ENSMUSG00000110252, Gm45517, ENSMUSG00000110157,
Gm45911, Gm39185, Zfp963, Yjefn3, Ell, Ssbp4, Unc13a, Hmgn2-ps, Gm45714, Gm8079, Dnajb1, Nfix, Farsa, ENSMUSG00000109754, Gm45640, Gm45290, ENSMUSG00000090778, ENSMUSG00000110304, Ces1a, Nup93, Ciapin1, Coq9, Gm45702, Gins3, Ndrg4,
Gm22148, ENSMUSG00000099465, Cenpt, ENSMUSG00000109868, Txnl4b, Dhx38, Gm24793, Cntnap4, Gm26994, ENSMUSG00000110476, Cmip, 6430548M08Rik, Gm26971, ENSMUSG00000097702, 4732419C18Rik, Gm45866, Pgbd5, Gm45856, Gm16237, Gm45875, ENSMUSG00000110498, Tomm20, Mir21c, Gm10719, Gm10717,
Tmem123, ENSMUSG00000111061, Bkgd, Taf1d, Gm16568, Icam5, Mir1900, Gm47079, Slc44a2, Gm39302, Gm48256, Gm19113, Gm30313, Igsf9b, Arhgap32, Fli1, Gm27161, Pate1, Fez1, Gm47633, Or8c14, Or8g36, Or10d3, ENSMUSG00000087047, Gramd1b,
Hspa8, Gm48565, ENSMUSG00000111726, 4930546K05Rik, ENSMUSG00000110808, Gm47345, Usp2, Gm8863, Ncam1, ENSMUSG00000110916, Bco2, Il18, Dixdc1, Sik2, Gm47854, Zc3h12c, Poglut3, Gm16380, ENSMUSG00000087801, Lingo1, Sema7a, Gm49759, Thsd4, Lrrc49, ENSMUSG00000095956,
ENSMUSG00000052143, Tle3, ENSMUSG00000074256, Anp32a, ENSMUSG00000094201, ENSMUSG00000095738, ENSMUSG00000095892, Pdcd7, Fbxl22, Bnip2, ENSMUSG00000077821, Gm7863, Tex9, ENSMUSG00000096559, Unc13c, Atosa, Arpp19, Myo5a, Gnb5, Gm37871, Klhl31, Gm47824, Myo6, Impg1, Gm29164,
Gm25125, Tpbg, ENSMUSG00000111874, Snx14, Syncrip, Gm47410, ENSMUSG00000101357, Gm16262, Gm37195, Gm37637, Gm2950, Dzip1l, 4930519F24Rik, Gm28660, Gm28979, Ephb1, Gm17950, Gm29600, Gm37649, Tmem108, Atp2c1, Gm28111, ENSMUSG00000104086, Gm23856, 4930447F24Rik,
Arih2, Map4, Kif9, Klhl18, Lrrfip2, Mir128-2, Arpp21, ENSMUSG00000089718, Gm36251, ENSMUSG00000111398, Gm4668, Gm17396, ENSMUSG00000111498, Gm47064, ENSMUSG00000110730, Gm34425, Ctnnb1, Cck, Gm35454, Gm47136, ENSMUSG00000110834, Fundc1, Uba1, Rpl39, Smarca1,
Fgf13, ENSMUSG00000080938, Prrg3, F8a, Zfp275, Flna, F8, Fundc2, ENSMUSG00000081175, ENSMUSG00000088278, Dmd, ENSMUSG00000088663, Pola1, Pcyt1b, Zfx, Abcb7, Gpr174, Klhl4, Nxf7, Tceal8, Bex1, Tsc22d3, Lrch2, Cnksr2, Gja6,
Rbbp7, Vegfd, Gm15227, Gm1720, ENSMUSG00000097797, Gm38005, Cpa6, Stau2, Gm38342, Pi15, Crisp4, Rims1, Ogfrl1, Gm37580, Adgrb3, Dnaaf6rt, ENSMUSG00000086727, Gm38173, Mir6896, ENSMUSG00000101223, Ankrd23, Gm43213, 4930594C11Rik, Mgat4a, Nms,
Cnot11, Gm16894, Tmem182, Pou3f3, ENSMUSG00000060424, Gm20646, ENSMUSG00000101395, Poglut2, Bivm, Col3a1, ENSMUSG00000105211, Gm38211, Slc39a10, Myo1b, Asnsd1, Gm28551, Asdurf, 4930444A19Rik, Sf3b1, Coq10b, ENSMUSG00000103030, ENSMUSG00000061863, Fzd7, Gm29596, Gm11577,
Cd28, Platr12, Pikfyve, Idh1, Map2, Kif22-ps, Gm29114, Ikzf2, Apol7d, ENSMUSG00000094050, Tmem169, Pecr, Plcd4, Zfp142, Bcs1l, Abcb6, Gmppa, Ap1s3, 2310015K22Rik, Cul3, ENSMUSG00000100432, Mir6353, Slc16a14, A630001G21Rik, Cab39,
Spata3, Htr2b, Eif4e2, ENSMUSG00000095281, Usp40, Gm15375, Glrp1, Ackr3, Gm38277, Ube2f, Klhl30, Hdac4, Ndufa10, Dusp28, Bok, D2hgdh, Gm24122, ENSMUSG00000067017, Serpinb7, LOC139355246, Actr3, Slc35f5, Ccnt2, 2900009J06Rik, Mcm6,
Gm25384, Gm29597, Cxcr4, Gm38330, Gm16081, Rassf5, ENSMUSG00000099959, Srgap2, Fam72a, Slc41a1, Gm37120, Blacat1, F730311O21Rik, Tmcc2, ENSMUSG00000101102, Ppp1r15b, Lax1, Atp2b4, Gm37368, Gm28441, ENSMUSG00000096676, Myog, Syt2, Gm26783, Ppp1r12b,
Elf3, Rnpep, Kif21b, Gm15850, Gm37632, Ptprc, B3galt2, Rgs2, ENSMUSG00000088096, ENSMUSG00000077516, Hmcn1, ENSMUSG00000088498, Gm38009, Lamc1, Gm46246, Rnasel, Gm28693, Pappa2, 4930523C07Rik, ENSMUSG00000104111, Rabgap1l, Gm38060, Klhl20, Pigc, Gm38304
